Organism: Homo sapiens
Source: ChEA3 tissue library, osteoblast
Content: genes co-expressed with the factor in samples of this tissue

Co-expressed genes (300):
SH3YL1, ZNF10, ZNF577, SPIN3, ZFP90, RP11-295K3.1, ZNF248, COLQ, ZFP62, NSD3, RALGAPB, ARHGEF37, FAN1, CCPG1, PCDHB14, IFITM10, PIGG, FYRD1, ZNF418, ZNF84, PTPN21, KIAA0232, CAMK1D, CCDC39, GTF2I,
TUBE1, COL8A2, PSAT1, DMTF1, PAPSS1, TCEA1, RNF146, SEL1L, TARBP1, HGSNAT, DCAF17, ZNF224, ACAD11, PREPL, PJVK, AC138969.4, ZNF135, FBN1, ZNF204P, XPOT, PTPRM, RIMKLB, ZMAT3, RNPC3, FAM13B,
TTC13, DCAF8, ZNF404, POGZ, PLXDC2, TSTD2, SESTD1, ZFP28, ZDHHC17, RP4-800G7.2, INTS3, AC068279.3, OGT, ELP1, USP25, GLIS2, SIPA1L1, KIAA0753, THBS3, ALDH1L2, LIMA1, NBPF12, CROT, IQSEC1, THBS2,
PGAP1, ZKSCAN8P1, SRSF11, GOLGA8B, ZNF655, SESN3, CYP2D6, LATS1, ZNF449, TBC1D3B, AF011889.5, GPR107, ATP6AP2, PCDHB13, RP11-927P21.5, SYBU, RP11-295P9.13, INPP4A, SAXO4, ZNF181, SH3BP5, DNAJC10, NAPEPLD, VPS36, ZBED5,
RBM39, CMTR2, SUPT7L, MARF1, RBM5, IFT80, BMPR2, NT5C2, PRMT2, ADAMTS10, ADAMTS13, ZBED3, LANCL1, SOS1, AHCYL2, VPS13A, ZNF302, CLCN3, DPY19L4, SAXO6, KIAA1671, ZNF154, RNF103, MTHFD1L, CTD-2623N2.3,
RAB39B, UBXN4, IDS, BMI1, NEK1, ZNF251, CYP4X1, SAMD9L, ZNF25, MARCHF6, CCNT2, CSAD, RNF170, RCOR3, ITFG1, CRIPAK, WDR11, FAM8A1, PLEKHG4, ABCA2, TEAD1, GRAMD2B, FBXO11, MYSM1, TAS2R5,
TTC14, SLC25A36, ZKSCAN8, HERC2P2, AMACR, SLC23A2, KLF8, KANSL3, RAPH1, TMED10, ZNF621, RP13-104F24.3, TTBK2, SENP6, ZNF558, FEM1B, IARS1, PPIEL, SLC30A1, TGFBR1, RGL4, YTHDC2, LRRC37A3, USP40, MIA3,
ZNF662, SLC38A2, KCNT2, CCDC80, NFE2L1, EIF4G3, ATRN, ZNF605, ZNF182, PLEKHA1, MMAA, DGKD, WASF1, WSCD2, ITGA11, PALM, ITGBL1, TREX2, ZNF12, C21orf140, MFAP5, ZFP2, POLI, LHX4, MYO6,
ERICH2, HEATR5A, FHIP1B, FSTL1, C6orf89, ANK2, FBXL17, LDLRAD4, OGA, RPL23P2, C2orf66, CLIP1, SUN1, ZNF83, MDGA1, KLHDC7B, GALNT16, CATSPERE, CCDC146, SKI, AMY2B, SLC4A4, AMZ2P1, ARHGAP32, FBXW11P1,
SLC35A1, ARL6IP5, SKIL, UBTD2, RP13-104F24.1, TMEM168, PCDHB7, PAFAH1B1, ARMCX2, CGGBP1, FKTN, RP11-949J7.8, TSSK4, IFNAR1, MTX3, ZKSCAN7, DCAF5, VPS26B, NHLRC3, RTN3, RCBTB2, LPGAT1, RNF19A, RP11-49C9.2, RP11-1212A22.4,
TM9SF2, CYP2R1, NKTR, RP11-266K4.1, JAM3, NEO1, RP11-419C5.2, ZNF337, AC074141.3, LTB4R2, TMEM267, NR2C2, ODR4, LRRC8D, APP, C22orf23, ADCY6, ARHGAP28, SPTAN1, UBXN2B, FNBP4, TMX3, TRAPPC11, NFE2L2, RP4-669P10.19,
ANXA9, ERCC6, RIMS3, ZDHHC21, GLT8D1, ZKSCAN1, RBM33, CRYGS, ZNF287, ZNF705A, KIDINS220, QRICH2, FGF7, EXD2, RPL9P29, HCG9P5, DRC11, UHRF2, RP11-48O20.5, ZMYND11, GOLGA8N, PEAK1, DOP1A, APBB3, KRT16

Transcription factor: ZNF334 (zinc finger protein 334)
